Signature: StemCell_Hao09_612genes
Species: Homo sapiens
Database: GeneSigDB
Description: Supplementary Table S3. The differential genes between SCP51 and SCP58 cells (SCP51 vs. SCP58 )
Tissue: Stem Cell
Study organism: Human
Platform: affy_U133Plus2
Source paper: PMID 20077526, TableS31

Genes (471):
5S_RRNA, ABHD12, ABHD14A, AC011043.1, AC011978.1, AC016683.6, AC058791.1, AC083799.1, AC090579.1, AC090774.1, AC093734.13, ACADSB, ACSL5, ACSM3, ADCY9, ADGRG6, AIP, AKAP17A, AL353715.1, AMMECR1, ANKMY2, ANKRD1, ANXA6, AP1S2, ARHGAP18,
ARHGEF10L, ARHGEF19, ARHGEF3, ARMC9, ASAP2, ASCC1, ASMTL, ASPH, ATP5IF1, ATP6V1C1, ATP8B3, AXIN2, BAMBI, BCCIP, BLZF1, BMAL1, BPNT2, BRD7, BUB1, C5orf34, C8orf58, C8orf76, CA2, CALB2, CANX,
CAPN6, CASP8, CCDC57, CCN2, CCN3, CD24P4, CD58, CD99P1, CDC42EP2, CDC42EP4, CDK6, CDKL3, CDS1, CENPV, CEP68, CHCHD7, CHD7, CHD9, CLIP4, CLK4, CLN8, COCH, COL12A1, COL6A1, COL6A3,
COL9A3, CPA4, CPEB4, CPNE1, CPS1, CPT1C, CRACD, CRIM1, CRYBG1, CSPP1, CSTA, CTDSP2, CTHRC1, CTSC, CUX1, CYP24A1, DCBLD2, DCLK1, DKK1, DOCK9, DSC2, DST, DUS4L, EDNRA, EFNA4,
EFNA5, EGFR, EGR1, EIF3H, EIF4EBP1, EMC2, ENC1, ENY2, ERBB3, ERCC2, ESRP1, FAM13A, FANCG, FARP1, FBXO2, FBXO6, FBXO8, FDX1, FKBP7, FOXO1, FSTL1, FZD3, GABPB2, GAL, GALNT5,
GCHFR, GDAP1, GEM, GEMIN8, GGH, GJB2, GLIS3, GLS, GNAS, GPM6A, GPR87, GRB10, GRHL2, GRINA, GSDME, GSN, GSTT2, HAS3, HAUS6, HCCS, HCFC2, HDAC9, HDGF, HDIP1, HIBADH,
HIVEP3, HLA-DRA, HLA-DRB1, HMGN5, HOMER1, HOOK1, HOXA7, HOXB3, HOXB4, HOXB6, HOXB8, IBA57, ICAM1, IDH2, IER5L, IGF2, INF2, INPP4B, INSR, INTS6, IP6K2, IRX4, ITGB8, ITPR1, ITPRIPL1,
JADE1, JCAD, KBTBD11, KCNK1, KCTD15, KDELR3, KIAA1671, KLF2, KLF4, KLHL7, KLRC1, KRT23, KRTAP2-3, L1CAM, LACTB2, LAMA5, LAMTOR5, LDAH, LEPR, LIF, LINC00973, LMO4, LOXL2, LOXL4, LRATD2,
LTV1, LYN, MACROH2A1, MAF1, MAL2, MAMDC2, MAML2, MAN1A1, MAN1A2, MAP4K4, MAP7D3, MAPK1, MARCKS, MAT2A, MAT2B, MB21D2, MBD2, MBNL2, MBNL3, MBOAT1, MCAM, MECOM, MECP2, MED30, MEIS2,
MET, METTL21A, MGST2, MID1, MIR24-1, MITF, MNS1, MOCOS, MOSPD2, MREG, MROH1, MRPL11, MRPL13, MRPS14, MRPS28, MSRB3, MSX1, MTFR1, MTR, MTSS1, MYLK, NABP1, NABP2, NCOA2, NDRG4,
NDUFAF6, NECTIN2, NECTIN3, NEMP1, NETO2, NFE2L3, NFIA, NLRP4, NOL3, NPNT, NR2F1, NRG1, NUDT4, NUP155, OFD1, OLFML2A, OR2A9P, ORAI3, OSR2, OTUD6B-AS1, OVOL1, OXR1, PABIR1, PABIR2, PALS1,
PARP8, PCGF2, PCYOX1, PCYOX1L, PDE7A, PDGFA, PDGFC, PDLIM5, PDXP, PEG10, PHF10, PHLDB2, PIERCE1, PLAC1, PLAGL2, PLAU, PLCB4, PLCL2, PLEKHF2, PLIN2, PMEPA1, PNKP, PNPO, POC1B, PPFIBP1,
PPIE, PPP1R16A, PRDM15, PRDM5, PRKCA, PRKCH, PRKX, PROSER2, PSAT1, PSMF1, PTPN14, PUDP, PWWP3B, PYM1, RAB29, RAB2A, RAB38, RAB3B, RAB40B, RABGAP1L, RALGAPA2, RBCK1, RBIS, RBM47, RBMS1,
RCBTB2, RIPK2, RP11-108M9.4, RP11-166D19.1, RP11-244H3.2, RP11-277L2.2, RP11-30P6.6, RP11-325D5.3, RP11-452F19.3, RP11-673E1.3, RP11-706O15.1, RP11-706O15.5, RPS6KA2, RSF1, S100A14, SAMD4A, SATB2, SAV1, SDC1, SDCBP, SDR16C5, SEC14L1, SEC22B, SEC24A, SEMA3A,
SEMA3C, SENP3, SEPSECS, SERPINE1, SERPINI1, SERTAD3, SFXN1, SH3PXD2A, SHROOM1, SHROOM3, SIN3A, SKAP1, SKAP2, SKIC3, SLC16A14, SLC16A6, SLC16A9, SLC1A3, SLC2A3, SLC30A1, SLC35F5, SLC39A4, SLC39A8, SLC44A1, SLC52A2,
SLC68A1, SLC7A6OS, SMAD7, SMAGP, SMARCA2, SMARCE1, SNORD7, SNX19, SOCS2, SORD, SOX13, SOX9, SPATA20, SPTLC1, SRCAP, SSX2B, SSX3, SSX4B, STAMBPL1, STEAP1, STING1, STK39, STXBP6, SULF2, SUSD2,
SYBU, SYF2, SYK, TACC2, TBC1D31, TBCCD1, TBL1XR1, TCP11L1, TEAD3, TERF1, TFAP2A, TFDP1, TFR2, TGFB2, TGFBR2, TGM2, TGS1, THBS1, THSD4, TIAM1, TLE1, TM7SF2, TMEM131L, TMEM218, TMEM38A,
TMEM52, TMEM64, TMEM68, TMEM70, TOM1L2, TOP1MT, TPD52L1, TPM2, TRAPPC2, TRAPPC4, TRIM6, TSFM, TUBBP5, TWIST1, TXNDC16, TYW2, UBALD2, UBR5, UNC13A, UNK, UPP1, UQCRB, USP31, USP4, VCAN,
VDR, VIRMA, VSIR, VSNL1, VTI1A, WDR33, WLS, XRCC4, XYLT2, ZBED2, ZBED8, ZDHHC3, ZFYVE28, ZIC5, ZKSCAN8, ZNF197, ZNF280D, ZNF706, ZNF805, ZNF83, ZNRF1
